Organism: Homo sapiens
Source: ChEA3 tissue library, lymphatic
Content: genes co-expressed with the factor in samples of this tissue

Co-expressed genes (300):
ZNF541 KIR2DS3 KIR2DL2 FAM131B SLC20A1 KIR2DS2 TRDV2 IGFN1 PKD1 TWIST1 TRNP1 CDKN2A AOX1 VGF RTN4RL1 BTG4 CCL5 NPTX2 ALX1 ECM1 FOXL1 ANKH WNT5A PCDHGA12 FN1
ITGA5 BIN1 UCN2 VSIG8 YAP1P1 COL25A1 GU182343.1 IRX5 BMP1 CTSB DLX1 NCDN FYN OR2AI1P PHLDA2 PIK3R1 CLEC11A ELOVL3 ZNF560 CPA4 TIMP1 SNAP25 LGALS3BP RP11-603B24.2 POFUT2
TRBV5-8 RP4-673D20.4 SLC10A4 MT2A NRBF2P2 PLOD2 FCRL6 SLC45A2 TUBB3 CYTH3 KLRC4 DLX2 NLGN2 KIAA1755 AC004870.5 CAPN2 LOXL2 PRELID3BP4 CHPF CTD-2278I10.6 METRNL PFN2 GCK HOXC8 FZD2
TMEM179 RP3-403A15.5 IGLV3-13 CST7 PCDHGC5 SNPH FOXE3 EIF4A2P3 KLRC3 TFAP2A LTBP3 TENT5D SHC1 FOXL2 IGLV3-12 OASL ARL9 NIBAN2 F3 EVA1B LLGL1 CGB7 COLGALT2 SRP68P3 GPC1
TRAV1-2 FOXD1 MEIS3P2 AC234582.2 AC009133.22 FOXD2 NEFH FBN2 CGB8 COL5A2 GPR39 AC009237.17 AC009238.7 MYBL1 FTH1P22 SIRPB3P S1PR5 BTN3A1 KRT17P8 GLIPR1 AC093899.3 BCL9L MCL1 TMEM59L AC002310.11
RP11-686D22.10 NXF3 SLA2 DTHD1 RP11-22C8.1 RGMB IL36R KLRD1 KIAA0319L CDKN2B TLR3 SRPX2 PNMA1 LAMA1 COL1A2 TEX15 MTCL3 GBX1 NISCH ABHD17A CTB-60B18.22 SLC7A5 TRIM62 CGB1 IGFBP2
ITGA3 DRD3 ARSI MED15 HSPE1P18 FKBP10 CTB-60B18.10 SLC9A1 MEIS3P1 TBKBP1 CD7 IFI6 NTNG2 QPCT RP5-1121H13.1 ANKRD36P1 NT5C3AP1 MAN1B1 SATB2 STX1A RPS2P7 CTB-60B18.6 PPP1R12BP1 CTD-3162L10.5 RTP5
CD8A TAF7L TGFB1 TBX21 SH2D2A SYDE1 EXTL2 HCG4P3 RP11-261C10.7 HOXB2 RUNX3 COLGALT1 RP11-359E7.3 PCOLCE CCDC89 NRCAM GLB1L AC118758.1 TRAV24 RNF166 FBLL1 LY6E PDE3B CLIP4 RIN1
HEATR9 COL7A1 RP11-478C6.5 RP11-529A4.4 TUSC3 CH17-472G23.1 GPR62 GGTLC4P PTGES GALNT5 BRSK1 LTK NBPF4 NELL2 CSNK1D BTN3A3 MOGS CHPF2 KRTAP2-3 TRBV6-8 TRBV25-1 FBF1 FHIP1B HOXC5 TRBV6-4
STRA6 HCG4 SERPINE1 BRME1 CTB-186H2.2 IL17C SPON2 GGT7 SLC2A4RG RORA KRTAP10-2 CYTL1 RP11-566K11.2 HIRA SMIM45 ATG2A PITPNC1 MRC2 UBQLNL RP4-669L17.8 POGLUT3 GZMM CTB-127M13.1 RP11-958N24.1 NCR3LG1
TSEN54 RPS2P5 RP11-501C14.7 PLEKHA4 LPIN2 MTND6P3 CLDND2 ZFYVE28 ASTL AOAH SDF4 EOMES TFE3 ARMCX2 CITED2 SLC16A8 GZMK MARVELD1 P3H3 CTC-523E23.10 TMEM181 COL1A1 CCL3L3 EVI5L TRPC1
JOSD1 MINPP1 TAP2 OMP SLFN14 RP11-231C14.5 KRT8P47 ZFP36L2 DHX58 SLC6A15 SLC39A13 GPRIN1 TRBV5-2 PRR7 MRPL10 LAG3 TRBV6-3 HNRNPA3P2 PLD3 DCBLD2 RAB38 GTF3C1 IFIT1 LLNLR-271C9.1 POPDC3

Transcription factor: GLIS1 (GLIS family zinc finger 1)
